Gene list: SMARCE1 human tf ARCHS4 coexpression
Species: Homo sapiens
Database: Enrichr library ARCHS4 TFs Coexp
Set type: genes whose expression correlates most with the named gene across public RNA-seq samples
Resource: http://amp.pharm.mssm.edu/archs4

Genes (299):
RP4-635E18.9, PAFAH1B3, HAUS1, TOR1A, MYADML, SKA2, PSMC1P1, KRABD4, CDH2, RP11-788M5.3, WDR48, KDM5B, DPYSL5, CEP57, RP11-599B13.6, SKP1, RP11-217O12.1, RBMX, ABI2, C1orf56, NBDY, TPGS2, HMGN1, PHAX, ZXDC,
ENOPH1, HNRNPR, ZNF627, KLHL7, RP11-268I9.1, KIAA1586, RBBP4, RHNO1, C18orf32, UGGT2, PPIP5K2, TMEM128, SINHCAF, ZNF260, ZBED5, ZNF286B, MYEF2, PIK3R3, LRRC49, CTC-479C5.12, SMN2, SRSF3, ZRANB2, H3-3A, MACROH2A2,
PAIP2, BNIP3, SLC25A32, MRPS18C, RPL15, TRIM36, MTND2P12, NUDCD2, CTD-3214H19.4, H3-3B, ZNF689, TUBB3, ATAT1, IFT81, PRPF40A, LRRTM4, SLC16A14, CCNJ, RUFY2, OLA1, ATXN10, PTGES3L, LSM5, BRD3, ZNF100,
BTNL2, STMN1, GNG2, BRD8, EFCAB7, RP11-226E21.4, CHMP2A, EIF1B, HSCB, SOX4, APEX1, CTD-2301A4.3, DPH6, TUBA1A, NREP, NUDT12, PGAP1, CNOT7, ARMCX5, DCTN3, FUBP1, ZC2HC1A, RO60, SNX4, VBP1,
HNRNPC, SRSF10, FBXO25, CHD7, ZNF573, RBBP4P1, ZNF286A, TMEM169, ZNF713, SUMO1, PFN2, GDAP1, NAE1, CCDC38, NR2C1, DAAM1, HNRNPA1, SPDYE21, ZEB2, RAET1E, SRP14, MAGED1, RSBN1L, TSPAN6, PJA1,
DLX1, HNRNPDL, CTD-3035D6.1, ZNF568, EXOSC8, EIF4EP2, EIF3L, GTF2IP11, MOB4, DYNC1I2, DCC, ATAD1, MTERF1, BTF3L4, ACTR6, SEH1L, ASXL3, CTD-2521M24.13, DNAAF2, SBK2, NDUFV2P1, PTGDR, MAPK8, LINC00674, CXADR,
NVL, ENY2, RIMKLB, RFX3, MAP2, TIA1, ZNF285, RPL3P2, ZNF677, EIF4A1P4, RP11-651P23.2, TUBB2B, IFT52, PCDHB2, KBTBD6, TMEM150C, ZNF326, LDHB, SYT14, ACBD7, MORF4L1, TADA1, CCT2, UBE2N, PPEF1,
DDX5, GET1, PHB1P19, HNRNPH2, HSBP1, BMS1P1, RBFOX2, HAX1, TUBB2BP1, RBM8A, PNISR, AC011043.1, NEMF, TRO, COPS8, EID1, ZNF157, CNN3, CEP170, PACRGL, UBE2V2, STXBP4, PFN1P8, ACTR10, ZNF300,
HSDL1, GSTA4, MARCHF6, HMGB1, LUC7L, SUMO2, FNBP1L, ZNF714, MRPL42, TAF7, CBX5, FSAF1, RNF222, LZTFL1, NCBP2, PCDHB16, TUT4, DPYSL2, SMARCE1P5, YWHAQ, WSB1, FKBP4P1, HMGN3, MTF2, GEMIN2,
AASDHPPT, RPAIN, CHMP5, PTBP2, UBE2E3, GTF2A2, ZNF626, TMSB15B, ZNF415, SUPT20H, TP53BP1, ZNF813, CALM2, SOX11, ANAPC13, KATNBL1, DZIP3, MAPK10, HDAC2, NOL4L, DNAJB14, CRMP1, TSC22D1, STMP1, CD200,
JPT1, NIPSNAP1, TMSB15A, UFSP2, RCN2, RP11-17M15.2, FZD3, CETN3, IP6K2, PHF6, MLLT11, ELP5, RP11-195B21.3, GNAT2, ING4, TUBB, PPP2R3A, TGFBR1, ZNF254, PSPHP1, CTD-2554C21.2, RNF2, DTD1, SLC44A5, NAP1L5,
SIMC1, C11orf58, ZNF253, MACIR, OLA1P3, ACVR2B, AL365202.1, FAM110B, ZNHIT3, NONO, SRP9, ZNF738, DCTN6, SSBP2, ATP6V1G1, RP11-460G11.2, AC090774.2, ZNF737, NUP93, SNRPE, RP11-722G7.1, PMS1, MAGED4B, CNBP
